# intermediate filament

Organism: Rattus norvegicus
Source: Gene Ontology annotations
Aspect: cellular component
Evidence codes: IBA biological aspect of ancestor; IDA direct assay; IEA electronic annotation; ISO sequence orthology; ISS sequence or structural similarity; TAS traceable author statement

A cytoskeletal structure that forms a distinct elongated structure, characteristically 10 nm in diameter, that occurs in the cytoplasm of eukaryotic cells. Intermediate filaments form a fibrous system, composed of chemically heterogeneous subunits and involved in mechanically integrating the various components of the cytoplasmic space. Intermediate filaments may be divided into five chemically distinct classes: Type I, acidic keratins; Type II, basic keratins; Type III, including desmin, vimentin and others; Type IV, neurofilaments and related filaments; and Type V, lamins.

Genes annotated directly (26):
- Adora2a (adenosine A2a receptor): located in, IDA PMID:16644907
- Bfsp1 (beaded filament structural protein 1): is active in, IBA | located in, ISS; ISO
- Bfsp2 (beaded filament structural protein 2): is active in, IBA | located in, ISS; ISO
- Des (desmin): is active in, IBA | located in, IEA; ISO
- Dsp (desmoplakin): colocalizes with, IBA; IEA | located in, ISO
- Gfap (glial fibrillary acidic protein): is active in, IBA | located in, IEA; ISO
- Hspa8 (heat shock protein family A (Hsp70) member 8): located in, IDA PMID:7721954
- Ina (internexin neuronal intermediate filament protein, alpha): is active in, IBA | located in, IEA
- Krt15 (keratin 15): located in, TAS PMID:15085952
- Krt17 (keratin 17): located in, TAS PMID:15085952
- Krt24 (keratin 24): located in, TAS PMID:15085952
- Krt39 (keratin 39): located in, TAS PMID:15085952
- Krt75 (keratin 75): located in, ISO | part of, IEA
- Krt76 (keratin 76): located in, TAS PMID:15085952
- Krt81 (keratin 81): located in, TAS PMID:15085952
- Krt83 (keratin 83): located in, TAS PMID:15085952
- Nefh (neurofilament heavy chain): located in, IDA PMID:11034913; IDA PMID:2230956
- Nefl (neurofilament light chain): is active in, IBA | located in, IEA; ISO
- Nefm (neurofilament medium chain): is active in, IBA | located in, IDA PMID:1321159; IEA
- Nes (nestin): is active in, IBA | located in, IDA PMID:12832492; IEA; ISO
- Nme1 (NME/NM23 nucleoside diphosphate kinase 1): located in, IDA PMID:11082283
- Nme2 (NME/NM23 nucleoside diphosphate kinase 2): located in, IDA PMID:11082283
- Rtn2 (reticulon 2): located in, ISS; ISO
- Sync (syncoilin, intermediate filament protein): located in, IEA
- Synm (synemin): is active in, IBA | located in, IDA PMID:11353857; IEA; ISO
- Vim (vimentin): is active in, IBA | located in, IEA; ISS; ISO

Genes annotated directly: located in, ISO (12):
Slc1a4, Krt80, Krt18, Krt8, Myo5a, Tlk2, Krt14, Jup, Eif6, Krt16, Gja1, Bbln

Genes annotated directly: colocalizes with, IBA (4):
Dst Macf1 Plec Ppl

Genes annotated directly: located in, IEA; ISO (4):
Mns1, Prph, Pkp2, Krt5

Further genes annotated to more specific terms (101):
- Krt6a (keratin 6A)
- Lmnb1 (lamin B1)
- Krtap10-9 (keratin associated protein 10-9)
- Krt13 (keratin 13)
- Krt71 (keratin 71)
- Krtap14l (keratin associated protein 14 like)
- AC099183.3
- Krt25 (keratin 25)
- Krt19 (keratin 19)
- AABR07001416.1
- Krt7 (keratin 7)
- LOC120098854 (keratin-associated protein 10-1-like)
- Krtap1-1 (keratin associated protein 1-1)
- Krt31 (keratin 31)
- Gsn (gelsolin)
- Krt42 (keratin 42)
- Krt2 (keratin 2)
- Krt10 (keratin 10)
- Krtap3-2 (keratin associated protein 3-2)
- Lmnb2 (lamin B2)
- Krt87 (keratin 87)
- Krtap2-4 (keratin associated protein 2-4)
- Krtap13-1 (keratin associated protein 13-1)
- Dmd (dystrophin)
- ENSRNOG00000070302
- Krt72 (keratin 72)
- Krt79 (keratin 79)
- Krtap3-3 (keratin associated protein 3-3)
- Dyrk1a (dual specificity tyrosine phosphorylation regulated kinase 1A)
- Krt73 (keratin 73)
- LOC100909494 (keratin-associated protein 4-7-like)
- Krt4 (keratin 4)
- Krt1 (keratin 1)
- Lmna (lamin A/C)
- Krtap10-10 (keratin associated protein 10-10)
- Pcp4 (Purkinje cell protein 4)
- Krt26 (keratin 26)
- Krt84 (keratin 84)
- Krtap13 (keratin associated protein 13)
- Krtap11-1 (keratin associated protein 11-1)
- Ldlrap1 (low density lipoprotein receptor adaptor protein 1)
- Krt6c (keratin 6c)
- Krtap1-5l1 (keratin associated protein 1-5 like 1)
- Krt27 (keratin 27)
- Krt77 (keratin 77)
- Casp14 (caspase 14)
- LOC103693537 (keratin-associated protein 13-1-like)
- Krtap4-7l1 (keratin associated protein 4-7 like 1)
- Krt20 (keratin 20)
- ENSRNOG00000068861
- Krtap2-4l2 (keratin associated protein 2-4 like 2)
- Krtap13-1l1 (keratin associated protein 13-1 like 1)
- Gper1 (G protein-coupled estrogen receptor 1)
- Krtap31-1 (keratin associated protein 31-1)
- Krtap13-2 (keratin associated protein 13-2)
- Sack1h (scaffolding CK1 anchoring protein H)
- Krtap3-1 (keratin associated protein 3-1)
- Krtap2-4l1 (keratin associated protein 2-4-like 1)
- Krtap10-10l2 (keratin associated protein 10-10 like 2)
- Narf (nuclear prelamin A recognition factor)
- Krt9 (keratin 9)
- Csnk1a1 (casein kinase 1, alpha 1)
- Upp2 (uridine phosphorylase 2)
- Tchp (trichoplein, keratin filament binding)
- LOC120095334 (keratin-associated protein 3-1-like)
- Krtap2-1 (keratin associated protein 2-1)
- Krt82 (keratin 82)
- Fbf1 (Fas binding factor 1)
- Krt35 (keratin 35)
- Krtap26-1 (keratin associated protein 26-1)
- Krtap16-1 (keratin associated protein 16-1)
- Krtap24-1 (keratin associated protein 24-1)
- Krtap10-1l1 (keratin associated protein 10-1 like 1)
- Krtap1-3 (keratin associated protein 1-3)
- LOC100363236 (keratin associated protein 13-like)
- Krt28 (keratin 28)
- Eppk1 (epiplakin 1)
- Krt78 (keratin 78)
- LOC120093742 (keratin, type II cytoskeletal 6A-like)
- Krt12 (keratin 12)
- Shank2 (SH3 and multiple ankyrin repeat domains 2)
- Krt85 (keratin 85)
- Nrp1 (neuropilin 1)
- Krt90 (keratin 90)
- Krtap10-1 (keratin associated protein 10-1)
- Krt40 (keratin 40)
- Vmac (vimentin-type intermediate filament associated coiled-coil protein)
- Krtap14 (keratin associated protein 14)
- LOC120098855 (keratin-associated protein 10-11-like)
- Htr2a (5-hydroxytryptamine receptor 2A)
- Cldn11 (claudin 11)
- Krtap9-1-ps1 (keratin associated protein 9-1, pseudogene 1)
- Krt33a (keratin 33A)
- Dlgap2 (DLG associated protein 2)
- Krtap27-1 (keratin associated protein 27-1)
- Krt86 (keratin 86)
- LOC134478810 (keratin-associated protein 4-3-like)
- Krtap1-5 (keratin associated protein 1-5)
- LOC102553726 (keratin, type II cytoskeletal 6A-like)
- LOC100912272 (keratin-associated protein 26-1-like)
- Krt36 (keratin 36)

Identifier: GO:0005882
Parent terms: is a polymeric cytoskeletal fiber; part of intermediate filament cytoskeleton
Child terms with annotated genes: lamin filament (5); neurofilament (14); keratin filament (98); type III intermediate filament (5); glial filament (1)
